Organism: Mus musculus
Source: Alliance of Genome Resources disease annotations
Evidence codes: IEA electronic annotation

Associated genes (1):
- Spns2 (SPNS lysolipid transporter 2, sphingosine-1-phosphate): implicated via orthology, IEA based on SPNS2 (Hsa)

Disease: autosomal recessive nonsyndromic deafness 115
An autosomal recessive nonsyndromic deafness characterized by onset in early childhood of severe sensorineural hearing impairment that has material basis in homozygous or compound heterozygous mutation in the SPNS2 gene on chromosome 17p13.2.
Identifier: DOID:0111643
Synonyms: autosomal recessive deafness 115; DFNB115; hearing loss, autosomal recessive 115; SPNS2-related condition
Parent terms: is a autosomal recessive nonsyndromic deafness
